Organism: Homo sapiens
Source: ChEA3 tissue library, retina
Content: genes co-expressed with the factor in samples of this tissue

Co-expressed genes (299):
SPSB4, GREB1, TMEFF1, ACVR2B, TRIM71, NDST4, FZD5, RP11-166N6.3, CAVIN4, SLIT2, RP11-166N6.1, EGFEM1P, LGR5, NAALAD2, S1PR3, PLEKHG1, TTC29, PDE7A, RP11-248C1.3, SKIDA1, SMTNL1, MYO16, BCL7A, RNF175, HEY1,
CCNA1, SESTD1, TRIM24, TMEM169, SMAD9, TUBB2B, RP11-1042B17.4, RP11-551L14.8, PLEKHG4B, SFRP2, NPY5R, ABCB11, TRIM45, PRSS45P, PURG, KCNMB2, DLX2, CBX5, PLEKHA8, TOX, ENKUR, COL2A1, ATOH7, SLITRK5, GLYATL1P2,
TAFA2, E2F5, RP3-403A15.5, NKAIN3, ZBTB39, CDC7, SCUBE3, SLC4A8, PBRM1, POU4F2, NASP, BCL11A, CHD4, ZFTA, AGPAT4, SLC38A4, KCNMB4, RP11-524C21.1, ELAVL2, RP11-478C6.6, PTF1A, SLIT1, STOX2, RP11-113D6.3, XPR1,
MAPK8, DTX4, AGO1, CNTN2, TFDP2, PAX6, CEP170, EPHA5, RP3-403A15.1, JAKMIP2, TEKT2, HMGCR, TMTC4, FOXN4, EPHA6, KALRN, MSANTD3-TMEFF1, ADGRA3, AC005534.6, CNTN5, FGFBP3, LRRC55, GAREM2, LRRC10B, ADGRL2,
SMARCAD1, POU3F1, ZSCAN9, FNBP1L, PGAP1, CTC-278L1.1, SALL4P7, RP11-472F14.4, FIGN, DLX1, NHLRC3, PDCL3P5, PLXNC1, MTF2, CEP41, VASH2, CPAP, FOXI3, PTPRQ, H3-3A, FUT9, C14orf39, EIF3EP1, NEK3, SRSF12,
RPL21P43, ZNF732, TGFBR1, ANKRD50, HDAC2, RNF144A, NSUN6, RP11-812D23.1, DACH1, CCNJ, SPAST, RFX3, MACROH2A2, SFPQ, KLHL23, ZC2HC1A, BHMT, CNR1, CPSF6, HNRNPU, PTPRO, HNRNPDL, ZBBX, CAMK4, ZBTB10,
SPAG17, ADGRB3, CRACD, PTMA, TEX26, RP11-310K10.1, ZDHHC11, CYP2R1, HS3ST5, LMNB1, EFS, ELAVL4, RP13-685P2.8, TNKS, LRFN5, C8orf44, LDAH, FAM117B, ZNF117, VDAC1P12, CTD-2007H13.1, NRARP, PGM2L1, POU6F2, CUX2,
TEX21P, ADH1A, MARCHF6, WDR27, P2RY12, DLL1, ANKRD10, PHTF1, KLHL1, CNTRL, TAS2R6P, MEIS1, UBTD2, INSRR, KIF15, EZH2, KIAA0408, CFAP95, NHLH2, WDR48, TMEM218, ZIC5, NAP1L1, NAA16, SP8,
MEX3A, E2F8, RCBTB2, LCOR, DPYSL5, MAP3K7, NBPF12, NUP210P3, NWD2, PGBD1, DMTF1, NSD3, TENM3, RP11-142C4.5, ARHGEF26, ERV3-1, SLC18A2, FGF19, RGS17, CCDC112, MMP16, RP11-667M19.9, PCDHB15, ARHGAP19-SLIT1, CCNT2,
CXCR4, CCDC14, HNRNPA0, AC060834.2, PHF14, NODAL, SENP7, PTPRD, SEMA6C, KIF5C, RP11-191H23.1, RP11-213G2.5, NKTR, DNAJC8P1, CNIH2, CDH12P2, ATP6V1B1, CEP78, ZNF84, GLYATL1B, MASP2, CIBAR1, SRPK2P1, DHX36, RP11-1053O12.1,
MSANTD2, ITGB3BP, MSH5-SAPCD1, PRSS42P, SCN3A, TAS2R5, ZNF662, CHD7, LDLRAD3, CREB1, DRAXIN, UBR5, UBXN2B, PCDHB18P, CCT6A3P, STMN1, REM2, TMTC2, ELOCP23, SLC10A7, IL6RP1, ANAPC4, FAM76B, SAA3P, CCDC39,
EBF1, SEMA6A, ADD2, RPA2P3, ZNF22, SNAPC3, HECTD2, ARHGAP21, COX6CP8, GPR161, CASD1, SREK1, NHLH1, RELN, CCDC34, RCOR2, MARCKSL1, MIR1915HG, TSTD2, PPIEL, TET3, ELOCP21, HMGB1, PANK3

Transcription factor: SOX11 (SRY-box transcription factor 11)
